# ZNF230 (zinc finger protein 230)

Organism: Homo sapiens
Source: ChEA3 tissue library, hematopoietic
Content: genes co-expressed with the factor in samples of this tissue

Co-expressed genes (300):
BUD31P2, RPSAP52, RP11-364P2.2, TBC1D3B, DLX2, AC009500.2, DSEL, AC002543.2, KCNA6, NARS2, JOSD2, RP11-302F12.2, CHRM3, ZNF440, RP11-700P18.1, RBM11, RP11-493L12.6, AIF1L, AC006486.9, CCDC42, RP11-316K19.3, BLOC1S2, FRMPD2, CCL3P1, RP11-5P22.1,
FHL3, NOL11, CEP170, GRPEL2, ERMP1, RP11-20O24.4, XPOTP1, ZNF581, RP11-585F1.6, YJU2, ST13P10, PCNX4, SINHCAFP2, PRADC1, RP11-416L21.1, EIF2S2P2, PABIR3, AC138517.4, RP11-90H3.1, RP11-281J9.1, RP11-49C9.2, PLA2G1B, GAPDHP27, NFXL1, RP11-795F19.5,
NDUFB1P2, RPL37P23, METTL23, RP11-157J24.1, RPS3AP50, RP11-715J22.1, ZFAND4, RP4-545C24.5, GFPT1, AC079807.1, HOMEZ, MTND4LP5, NKX6-2, RSAD1, CPSF3, RPS4XP20, PGAM4P1, ST13P6, CTB-147C22.3, CACYBPP1, RP11-55K22.2, GABRR3, RPL7P55, MIEF2, RP11-1223D19.1,
RP11-694I15.7, RRM1, SAP130, WDR37, ZMYM5, FAM86MP, FXN, TMEM98, ZNF410, RP11-458F8.3, SHANK2, UNC5CL, ZNF764, CTD-2014B16.2, CEP170P1, RP11-568J23.1, TMEM8B, AC073657.1, PNMA1, ARL9, RPL23AP8, CTDSPL, MOSMO, RP11-573G6.2, NT5C3AP1,
RP11-64D22.1, RP11-787P24.2, LRRC37A5P, HNRNPA1P6, HSD3BP2, MC2R, PRDM9, ZCWPW1, CLRN1, RPL17P26, WNT7A, GAPDHP61, RP5-882O7.4, CRIPTO3, MAPK8IP2, TOMM20P1, PPIAP25, CCL28, DLGAP1, FUT2BP, FTH1P8, RP11-266L9.1, SERPINE3, AC091633.2, RP11-142L4.3,
ELF3, MTND1P27, TPT1P9, LNPEP, AC005176.2, FTH1P7, RP11-226L15.1, RP11-435I10.5, RPL7AP30, NTHL1, HDDC2, CBFB, GLI2, RP1-179P9.3, TSC22D2, TTC16, MRPL15, DRC5, ALDH1L1, DTNA, TMCO1, CYB561, ZNF596, CRAT, RPL9P16,
AL355480.3, HELLS, AC074019.2, LINC00674, RNF222, AC008074.1, EYA3, SACK1C, XYLT2, ATE1, OR8S1, RP11-941H19.1, RPL17P49, MCHR2, WNT7B, AZGP1, ST13P3, RP11-959F10.5, GARIN2, NOD1, RP11-617J18.1, ST8SIA3, FRG2, SLC17A8, RP11-112N23.1,
ST13P19, TIAM2, CTD-2521M24.13, NAA20, KIAA1191, RP11-89K10.2, ODCP, MOGAT3, NPM1P38, CAMKV, CYTIP, HNRNPA1P56, RP11-335E14.1, RP11-383G10.3, RP11-45P15.2, PCDHB11, EEF1A1P21, CYP4B1, UPF3AP2, DAAM2, IL18BP, SETD2, TMEM78, GNAI1, RP11-158L12.2,
PPIAP33, CACNA1S, GGCT, FAM180B, MN1, PRELP, AC005077.5, AC006386.1, AC012005.1, ZNF446, RPS12P5, RP4-756H11.5, RPL31P56, DUOX1, NKAP, ANKRD42, KRTAP21-3, LAMP2, AC008694.2, POLR3B, ST13P11, POU6F2, C2CD4A, CRYGS, SMIM31,
RPS3AP4, RPS3AP5, GAPDHP23, CYP7B1, FDX1P1, AC005822.1, C3orf86P, MT-CYB, SNX6P1, FFAR1, FBXO43, INSL3, METTL21EP, NTN5, HSPA8P1, RPS3AP26, ANKRD40, YWHAZP4, PNPLA3, INHBE, RGL3, PPIAP3, DTX2, TRIM73, CFAP418,
ZNF382, TSEN34, RPS3AP6, RP11-83J16.3, TMTC3, PTGR2, CTD-2515H24.1, AC074141.3, RP11-401E9.3, SEPTIN1, TMEM52B, RENBP, WDR31, RP11-461G12.2, MIR9-1HG, RPS4XP22, FTH1P20, CNN1, ALKBH4, RPL5P32, IQANK1, EEF1GP2, RP13-198D9.4, RP11-403I13.4, C2orf92,
AC007969.5, AP003385.2, NPM1P51, PDE4C, BMP7, SCN3B, PPM1B, CRIPTO, RP11-454F8.2, SS18L2, TBC1D3L, PSMC1P1, NXNL1, RPS11P7, AC009967.3, ASAH2B, HUNK, ST13P4, MPLKIP, PTAR1, RP11-778D9.4, RP11-307A17.2, KLB, AC110926.4, ASGR1
